Relations of Homo sapiens STK32C in curated interaction databases, through Pathway Commons

STK32C interacts with ABHD12 (IntAct/BioGRID) [PMID 32707033]; AFG3L2 (IntAct/BioGRID) [PMID 32707033]; ALDH3A2 (IntAct/BioGRID) [PMID 32707033]; ASPM (BioGRID) [PMID 33961781]; ATAD3B (IntAct/BioGRID) [PMID 32707033]; ATP1A1 (IntAct/BioGRID) [PMID 32707033]; ATP2A2 (IntAct/BioGRID) [PMID 32707033]; ATP5MC1 (IntAct/BioGRID) [PMID 32707033]; ATP5MK (IntAct/BioGRID) [PMID 32707033]; BAG5 (IntAct/BioGRID) [PMID 32707033]; BSG (IntAct/BioGRID) [PMID 32707033]; BUB3 (IntAct/BioGRID) [PMID 32707033]; CACYBP (IntAct/BioGRID) [PMID 32707033]; CAD (IntAct/BioGRID) [PMID 32707033]; CANX (IntAct/BioGRID) [PMID 32707033]; CDC37 (BioGRID) [PMID 26186194]; CDIPT (IntAct/BioGRID) [PMID 32707033]; CDKAL1 (IntAct/BioGRID) [PMID 32707033]; CNNM3 (IntAct/BioGRID) [PMID 32707033]; CNP (IntAct/BioGRID) [PMID 32707033]; DCLK2 (IntAct/BioGRID) [PMID 32707033]; DYNC1H1 (IntAct/BioGRID) [PMID 32707033]; EIF5A (IntAct/BioGRID) [PMID 32707033]; EMD (IntAct/BioGRID) [PMID 32707033]; FAM210A (IntAct/BioGRID) [PMID 32707033].
STK32C interacts with FAM210B (IntAct/BioGRID) [PMID 32707033]; FAR1 (IntAct/BioGRID) [PMID 32707033]; FDFT1 (IntAct/BioGRID) [PMID 26186194, 32707033, 33961781]; FKBP4 (IntAct/BioGRID) [PMID 32707033]; FKBP8 (IntAct/BioGRID) [PMID 32707033]; GCN1 (IntAct/BioGRID) [PMID 32707033]; GLUD1 (IntAct/BioGRID) [PMID 32707033]; GPAT4 (IntAct/BioGRID) [PMID 32707033]; GRB2 (IntAct/BioGRID) [PMID 20936779]; HADHA (IntAct/BioGRID) [PMID 32707033]; HAUS3 (BioGRID) [PMID 33961781]; HAUS5 (BioGRID) [PMID 33961781]; HGS (IntAct/BioGRID) [PMID 32296183]; HLA-A (IntAct/BioGRID) [PMID 32707033]; HNRNPL (BioGRID) [PMID 28611215]; HSP90AA1 (IntAct/BioGRID) [PMID 22939624, 32707033]; HSP90AA4P (IntAct) [PMID 28514442]; HSP90AA5P (IntAct/BioGRID) [PMID 26186194, 28514442, 33961781]; HSP90AB1 (IntAct/BioGRID) [PMID 22939624, 32707033]; ILVBL (IntAct/BioGRID) [PMID 32707033]; IQGAP3 (BioGRID) [PMID 33961781]; IQSEC1 (BioGRID) [PMID 33961781]; IRS4 (IntAct/BioGRID) [PMID 32707033]; ISYNA1 (IntAct/BioGRID) [PMID 32707033]; KCMF1 (BioGRID) [PMID 33961781].
STK32C interacts with LIMK2 (IntAct/BioGRID) [PMID 32707033]; MCM5 (BioGRID) [PMID 26186194]; MRPL24 (IntAct/BioGRID) [PMID 32707033]; NAT14 (BioGRID) [PMID 33961781]; NDUFA4 (IntAct/BioGRID) [PMID 32707033]; NUP188 (IntAct/BioGRID) [PMID 32707033]; NUP210 (IntAct/BioGRID) [PMID 32707033]; PHF10 (BioGRID) [PMID 35271311]; PHKA1 (BioGRID) [PMID 26186194, 28514442, 33961781]; POLR2B (IntAct/BioGRID) [PMID 32707033]; PRKDC (IntAct/BioGRID) [PMID 32707033]; PSMB4 (IntAct/BioGRID) [PMID 32707033]; PSMD7 (IntAct/BioGRID) [PMID 32707033]; PTPMT1 (IntAct/BioGRID) [PMID 32707033]; RANBP2 (IntAct/BioGRID) [PMID 32707033]; RCN1 (IntAct/BioGRID) [PMID 32707033]; RHBDD2 (IntAct/BioGRID) [PMID 32707033]; RICTOR (BioGRID) [PMID 33961781]; RMC1 (BioGRID) [PMID 22939629]; RPRM (IntAct) [PMID 17353931]; SDF2L1 (IntAct/BioGRID) [PMID 32707033]; SFN (IntAct) [PMID 36931259]; SFXN4 (IntAct/BioGRID) [PMID 32707033]; SHANK3 (IntAct/BioGRID) [PMID 21653829]; SLC16A1 (IntAct/BioGRID) [PMID 32707033].
STK32C interacts with SLC25A10 (IntAct/BioGRID) [PMID 32707033]; SLC25A22 (IntAct/BioGRID) [PMID 32707033]; SLC27A4 (IntAct/BioGRID) [PMID 32707033]; SLC3A2 (IntAct/BioGRID) [PMID 32707033]; SMC4 (IntAct/BioGRID) [PMID 32707033]; SQSTM1 (IntAct/BioGRID) [PMID 32707033]; SSR1 (IntAct/BioGRID) [PMID 32707033]; STIP1 (IntAct/BioGRID) [PMID 32707033]; TECR (IntAct/BioGRID) [PMID 32707033]; TOP3B (BioGRID) [PMID 35748872]; TRABD (IntAct/BioGRID) [PMID 32707033]; UBR4 (IntAct/BioGRID) [PMID 32707033, 33961781]; VAPA (IntAct/BioGRID) [PMID 32707033]; YME1L1 (IntAct/BioGRID) [PMID 32707033]; YWHAE (IntAct) [PMID 36931259].